GO term: D-glucosamine catabolic process
Species: Mus musculus
Database: Gene Ontology annotations
Description: The chemical reactions and pathways resulting in the breakdown of glucosamine (2-amino-2-deoxyglucopyranose), an aminodeoxysugar that occurs in combined form in chitin.
Identifier: GO:0006043
Synonyms: chitosamine catabolic process; chitosamine catabolism; glucosamine breakdown; glucosamine catabolic process; glucosamine catabolism; glucosamine degradation
Parent terms: is a D-glucosamine metabolic process; is a glucosamine-containing compound catabolic process
Aspect: biological process
Evidence codes: IBA biological aspect of ancestor; IEA electronic annotation; ISO sequence orthology; ISS sequence or structural similarity

Genes annotated directly (2):
- Gnpda1 (glucosamine-6-phosphate deaminase 1): involved in, ISS; IBA; IEA; ISO
- Gnpda2 (glucosamine-6-phosphate deaminase 2): involved in, IBA
